Gene set: KCNV2
Species: Homo sapiens
Database: Harmonizome dataset Pathway Commons Protein-Protein Interactions
Description: potassium channel, voltage gated modifier subfamily V, member 2. Voltage-gated potassium (Kv) channels represent the most complex class of voltage-gated ion channels from both functional and structural standpoints. Their diverse functions include regulating neurotransmitter release, heart rate, insulin secretion, neuronal excitability, epithelial electrolyte transport, smooth muscle contraction, and cell volume. This gene encodes a member of the potassium voltage-gated channel subfamily V. This member is identified as a 'silent subunit', and it does not form homomultimers, but forms heteromultimers with several other subfamily members. Through obligatory heteromerization, it exerts a function-altering effect on other potassium channel subunits. This protein is strongly expressed in pancreas and has a weaker expression in several other tissues. [provided by RefSeq, Jul 2008] (NCBI Entrez Gene Database, 169522)
Link: http://www.ncbi.nlm.nih.gov/gene/169522
Set type: interacting protein
Association: protein-protein associations from low-throughput or high-throughput protein-protein interaction data
Measurement: association by data aggregation

Genes (3):
- KCNF1 (potassium voltage-gated channel modifier subfamily F member 1)
- KCNC1 (potassium voltage-gated channel subfamily C member 1)
- KCNB1 (potassium voltage-gated channel subfamily B member 1)
